GO term: U5 snRNP
Species: Mus musculus
Database: Gene Ontology annotations
Description: A ribonucleoprotein complex that contains small nuclear RNA U5, a heptameric ring of Sm proteins, as well as several proteins that are unique to the U5 snRNP, most of which remain associated with the U5 snRNA both while the U5 snRNP is free or assembled into a series of spliceosomal complexes.
Identifier: GO:0005682
Synonyms: snRNP U5
Parent terms: is a spliceosomal snRNP complex
Aspect: cellular component
Evidence codes: IBA biological aspect of ancestor; IEA electronic annotation; ISO sequence orthology; ISS sequence or structural similarity; TAS traceable author statement

Genes annotated directly (7):
- Snrnp200 (small nuclear ribonucleoprotein 200 (U5)): part of, IEA; ISO
- Cd2bp2 (CD2 cytoplasmic tail binding protein 2): part of, IEA; IBA; ISO
- Txnl4a (thioredoxin-like 4A): part of, TAS PMID:10610776; IBA; ISO PMID:10610776
- Tssc4 (tumor-suppressing subchromosomal transferable fragment 4): is active in, ISS; IEA; ISO | part of, IBA
- Prpf6 (pre-mRNA splicing factor 6): part of, IEA; ISO
- Ddx23 (DEAD box helicase 23): part of, IEA; ISO
- Prpf8 (pre-mRNA processing factor 8): part of, ISO; IBA

Genes annotated directly: part of, IEA (12):
Gm22365, Gm25099, Gm23793, Gm24871, Snrnp40, Gm22265, Gm25313, Rnu5g, Gm23102, Gm23143, Gm23287, Gm24043

Genes annotated directly: part of, IBA (10):
- Snrpe (small nuclear ribonucleoprotein E)
- Snrpd2 (small nuclear ribonucleoprotein D2)
- Snrpb (small nuclear ribonucleoprotein B)
- Aar2 (AAR2 splicing factor homolog)
- Snrpn (small nuclear ribonucleoprotein N)
- Snrpd1 (small nuclear ribonucleoprotein D1)
- Prpf18 (pre-mRNA processing factor 18)
- Snrpg (small nuclear ribonucleoprotein polypeptide G)
- Txnl4b (thioredoxin-like 4B)
- Snrpd3 (small nuclear ribonucleoprotein D3)
